Organism: Mus musculus
Source: miEAA, NPInter precursor

microRNAs (5):
mmu-mir-148a, mmu-mir-148b, mmu-mir-152, mmu-mir-27a, mmu-mir-27b

microRNA set: Dmbt1
